Relations of Homo sapiens CX3CR1 in MSigDB transcription factor motif sets, through Pathway Commons

CX3CR1 has its expression controlled by ETS2; FOXO1; FOXO4; POU2F1.